Ubr3
Mus musculus, miEAA, NPInter mature

microRNAs (18):
mmu-miR-142a-3p mmu-miR-148a-3p mmu-miR-23a-3p mmu-miR-23b-3p mmu-miR-302a-3p mmu-miR-302b-3p mmu-miR-302c-3p mmu-miR-33-3p mmu-miR-338-3p mmu-miR-381-3p mmu-miR-467a-3p mmu-miR-467b-3p mmu-miR-467d-3p mmu-miR-467e-3p mmu-miR-467f mmu-miR-6240 mmu-miR-669f-3p mmu-miR-669m-3p
